SOX10 (SRY-box transcription factor 10)
Homo sapiens, ChEA3, Enrichr query co-occurrence library

Content: the 300 genes that most often appear with the factor in gene lists submitted for enrichment analysis

Co-occurring genes (298):
PLP1, ERBB3, PLPPR3, NPPC, MRTFA, SOX9, APOD, EGR1, EDNRB, CRYAB, CDH19, FOS, SOX2, S100B, ATP1A2, CLDN11, SOX8, TTYH1, PLEKHB1, PXDN, ENPP2, APOE, GPM6B, PTPRZ1, DDR2,
SFRP1, BHLHE40, IGFBP5, LPAR1, GSN, DPYSL2, CSRP1, GAS7, SPARC, PADI2, NR4A1, FABP7, SERPINE2, NGFR, TNC, NDRG1, ID3, CXXC1, FOXC1, COL9A3, PTN, SOX6, TINAGL1, JUN, PXMP2,
OLIG2, SEMA6A, KIT, NTRK2, EFHD1, LMTK1, ETV5, TIMP3, BCAS1, PDGFRA, EGR2, AURKB, NCOA3, GJA1, COL1A1, EGR3, DAAM2, VIM, GPRC5B, PHLDB1, CCN1, ID4, CSPG4, DUSP6, KIF1A,
ZEB2, CACNA1A, SGK1, CA2, ERCC2, CXCL10, CCND1, SMOC1, CD9, DLEC1, ADAMTS1, PLXNB3, OLIG1, NNAT, ACTA2, GATA3, FZD9, GATM, FN1, NDRG2, GFAP, PRNP, NES, PLLP, LRIG1,
PRKCSH, ASPA, KCNJ10, ZCCHC24, GPR37, TXNIP, PTGDS, MITF, FGFR1, NFIB, TFAP2A, CEBPB, SLC2A1, HEY2, TUBB4A, RGMA, MCAM, PREX1, LEF1, ITM2C, ATP1B2, COL4A1, VCAN, FA2H, SERPINB8,
RXRG, LGALS1, LITAF, PLAT, COL9A2, CDKN1C, CKB, FOSB, NFIA, AHNAK, CXCR4, PMEL, CMTM5, MYLK, CYP1B1, DDX11, CDKN1A, FAM107A, L1CAM, HEY1, DDIT4, DDR1, ATF3, SPARCL1, MYC,
EFNA2, TSPAN7, HOOK1, NFIX, TGFBI, MYRF, AIF1L, CCN2, HOOK2, TAGLN, NCAM1, BGN, EFEMP1, MEGF10, NEFL, MEIS2, CELSR1, TUBB2B, NR4A2, CNTN2, TCF7L1, IRS2, SELENOP, MEF2C, PIGU,
OLFML2A, FGFR2, GAP43, COL4A2, MOXD1, RHOB, SPON1, PHLDA1, MAPT, BMP7, SCRG1, PTP4A3, DCLK1, SNCA, ENC1, MFAP4, MGP, KLF4, ADGRG1, SORBS1, S100A1, ZBTB16, PLEKHH1, NOTCH1, SDC4,
BCL6, IGFBP7, EPAS1, RELN, NR2F2, FRZB, CD82, MT2A, LMNA, CRABP1, ALDH1A2, IGFBP3, NR2F1, MOBP, EEF1A2, BCAN, MEIS1, PROM1, CAV1, TPM1, EFNB3, DLK1, FZR1, ETV1, NFASC,
RAP1GAP, ADM, SOX11, MOG, FOXD3, FGF1, IGFBP2, SYNM, FADS1, TRIM2, FASN, FANCA, ID1, ALDH1A1, TGFA, ETS1, DUSP12, SOX5, COL18A1, SLC1A3, PCDH7, EGFR, SNAI2, CADM4, RUNX1,
GJB1, PPP1R1B, CAVIN1, NCALD, PHGDH, BCL11A, ZFP36L1, FXYD6, ETV4, VEGFA, GPNMB, SFRP2, GRIK3, ENO2, MATN2, ITGB4, ID2, IGSF11, TRIL, FLNC, COL3A1, COL5A1, ARID4A, TTYH2, TBX2,
SULF1, PIK3R1, CNTN1, PAX3, BCHE, HTRA1, COL1A2, PDZRN3, TFAP2C, MAFB, ALDOC, OSER1, CEBPD, SGK3, TGFB2, KCNA1, RHOU, UNC5B, ALDH1A3, JUNB, CXCL12, GPR17, LHFPL3
